Organism: Rattus norvegicus
Source: Gene Ontology annotations
Aspect: molecular function
Evidence codes: IBA biological aspect of ancestor; IDA direct assay; IEA electronic annotation; IPI physical interaction; ISO sequence orthology; ISS sequence or structural similarity

Genes annotated directly (20):
- Jund (JunD proto-oncogene, AP-1 transcription factor subunit): enables, IPI with Nr0b2 PMID:15860571
- Nrbf2: enables, IDA PMID:10786636
- Uba3 (ubiquitin-like modifier activating enzyme 3): enables, IPI with Esr1, Esr2 PMID:11818503
- Ncor2: enables, IPI with RGD:10691 PMID:15870285
- Tacc2 (transforming, acidic coiled-coil containing protein 2): enables, IBA; IEA; ISO
- Bud31 (BUD31 spliceosome associated protein): enables, ISS; IEA; ISO
- Nrbf2l1: enables, IDA PMID:10786636
- Nr0b1: enables, IBA; ISO
- Ctnnb1 (catenin beta 1): enables, IBA; ISO
- Smarce1 (SWI/SNF related BAF chromatin remodeling complex subunit E1): enables, IBA; ISO
- Lrp2: enables, IPI with UniProtKB:P04278 PMID:16143106
- Nsd1: enables, IEA
- Jup (junction plakoglobin): enables, IBA
- Isl1 (ISL LIM homeobox 1): enables, IDA PMID:11043578; IPI with UniProtKB:P10589 PMID:11043578
- Ncoa2: enables, IPI with RGD:731081 PMID:20678994; IPI with RGD:736559 PMID:20678994; IPI with RGD:732227 PMID:9742117; IPI with RGD:736295 PMID:9742117; 3 more
- LOC100363472: enables, IDA PMID:10786636
- Ncoa1: enables, IPI with RGD:69213 PMID:18566116; IPI with RGD:731081 PMID:18566116; IPI with RGD:736559 PMID:18566116; IEA; 1 more
- Ncoa3: enables, IEA; IBA; ISO
- Nr0b2: enables, IBA
- Nsd2: enables, IEA

Genes annotated directly: enables, ISO (17):
- Ppargc1a (PPARG coactivator 1 alpha)
- Sirt1 (sirtuin 1)
- C1d
- Ep300 (EP300 lysine acetyltransferase)
- Trip4
- Myod1 (myogenic differentiation 1)
- Tacc1 (transforming, acidic coiled-coil containing protein 1)
- Asah1 (N-acylsphingosine amidohydrolase 1)
- Actn4 (actinin alpha 4)
- Hif1a (hypoxia inducible factor 1 subunit alpha)
- Bcas3 (BCAS3, microtubule associated cell migration factor)
- Snw1 (SNW domain containing 1)
- Taf1 (TATA-box binding protein associated factor 1)
- Per2 (period circadian regulator 2)
- Nrip1
- Ncor1
- Cry2 (cryptochrome circadian regulator 2)

Genes annotated directly: enables, IEA; ISO (13):
- Arid1a (AT-rich interaction domain 1A)
- Crx (cone-rod homeobox)
- Cry1 (cryptochrome circadian regulator 1)
- Med1 (mediator complex subunit 1)
- Ncoa7
- Nr1i2
- Prox1 (prospero homeobox 1)
- Slc30a9 (solute carrier family 30 member 9)
- Smad3 (SMAD family member 3)
- Smarcd3 (SWI/SNF related BAF chromatin remodeling complex subunit D3)
- Tada3 (transcriptional adaptor 3)
- Tcf7l2 (transcription factor 7 like 2)
- Trim24 (tripartite motif-containing 24)

Further genes annotated to more specific terms (107):
- Ar
- Arid5a (AT-rich interaction domain 5A)
- Arrb1 (arrestin, beta 1)
- Asxl1 (ASXL transcriptional regulator 1)
- Brd8 (bromodomain containing 8)
- Calr (calreticulin)
- Ccdc62 (coiled-coil domain containing 62)
- Cebpb (CCAAT/enhancer binding protein beta)
- Cnot1 (CCR4-NOT transcription complex, subunit 1)
- Ctbp2 (C-terminal binding protein 2)
- Daxx (death-domain associated protein)
- Dcaf1 (DDB1 and CUL4 associated factor 1)
- Dcaf13 (DDB1 and CUL4 associated factor 13)
- Ddx5 (DEAD-box helicase 5)
- Ddx54 (DEAD-box helicase 54)
- Dnaaf4 (dynein axonemal assembly factor 4)
- Dnmt1 (DNA methyltransferase 1)
- Esr1
- Ets2 (ETS proto-oncogene 2, transcription factor)
- Fkbp4 (FKBP prolyl isomerase 4)
- Flt3
- Foxh1 (forkhead box H1)
- Foxl2 (forkhead box L2)
- Foxp1 (forkhead box P1)
- Foxp2 (forkhead box P2)
- Fus (Fus RNA binding protein)
- Grm1
- Gtf2b (general transcription factor IIB)
- Gtf2h1 (general transcription factor IIH subunit 1)
- Hmga1 (high mobility group AT-hook 1)
- Hr
- Hsd17b10 (hydroxysteroid (17-beta) dehydrogenase 10)
- Ipo13 (importin 13)
- Kdm1a (lysine demethylase 1A)
- Kdm3a (lysine demethylase 3A)
- Kdm4c (lysine demethylase 4C)
- Kdm5d (lysine demethylase 5D)
- Lats1 (large tumor suppressor kinase 1)
- Lcor
- Lef1 (lymphoid enhancer binding factor 1)
- Lrif1
- Lrrc15 (leucine rich repeat containing 15)
- Med12 (mediator complex subunit 12)
- Med13 (mediator complex subunit 13)
- Med16 (mediator complex subunit 16)
- Med17 (mediator complex subunit 17)
- Med24 (mediator complex subunit 24)
- Med25 (mediator complex subunit 25)
- Med30 (mediator complex subunit 30)
- Med4 (mediator complex subunit 4)
- Mms19 (MMS19 cytosolic iron-sulfur assembly component)
- Ncoa6
- Nkx3-1 (NK3 homeobox 1)
- Nr1h2
- Nr1h3
- Nr1h4
- Nr4a1
- Nr4a2
- Nr4a3
- Nup62 (nucleoporin 62)
- Padi2 (peptidyl arginine deiminase 2)
- Pagr1 (Paxip1-associated glutamate-rich protein 1)
- Park7 (Parkinsonism associated deglycase)
- Parp1 (poly (ADP-ribose) polymerase 1)
- Pcna
- Pias2 (protein inhibitor of activated STAT, 2)
- Pik3r1 (phosphoinositide-3-kinase regulatory subunit 1)
- Pkn1 (protein kinase N1)
- Pparg
- Ppargc1b (PPARG coactivator 1 beta)
- Ppid (peptidylprolyl isomerase D)
- Pramex1 (PRAME like, X-linked 1)
- Prkcb (protein kinase C, beta)
- Prmt2 (protein arginine methyltransferase 2)
- Psmc3ip (PSMC3 interacting protein)
- Rarb
- Rarg
- Rnf14 (ring finger protein 14)
- Rnf4 (ring finger protein 4)
- Rnf6 (ring finger protein 6)
- Rxra
- Rxrb
- Smarca4 (SWI/SNF related BAF chromatin remodeling complex subunit ATPase 4)
- Srarp
- Src (SRC proto-oncogene, non-receptor tyrosine kinase)
- Stat3 (signal transducer and activator of transcription 3)
- Stat5b (signal transducer and activator of transcription 5B)
- Strn (striatin)
- Sumo2 (small ubiquitin-like modifier 2)
- Taf10 (TATA-box binding protein associated factor 10)
- Taf11 (TATA-box binding protein associated factor 11)
- Taf7 (TATA-box binding protein associated factor 7)
- Tcf21 (transcription factor 21)
- Tgfb1i1 (transforming growth factor beta 1 induced transcript 1)
- Thrap3
- Tmf1 (TATA element modulatory factor 1)
- Tob2 (transducer of ERBB2, 2)
- Trerf1 (transcriptional regulating factor 1)
- Trim68 (tripartite motif containing 68)
- Trip12
- Uimc1 (ubiquitin interaction motif containing 1)
- Vdr
- Wbp2 (WW domain binding protein 2)
- Wipi1 (WD repeat domain, phosphoinositide interacting 1)
- Ywhah (tyrosine 3-monooxygenase/tryptophan 5-monooxygenase activation protein, eta)
- Zbtb7a (zinc finger and BTB domain containing 7A)
- Zfp366 (zinc finger protein 366)

GO term: nuclear receptor binding
Binding to a nuclear receptor protein. Nuclear receptor proteins are DNA-binding transcription factors which are regulated by binding to a ligand.
Identifier: GO:0016922
Synonyms: ligand-dependent nuclear receptor binding; nuclear hormone receptor binding
Parent terms: is a RNA polymerase II-specific DNA-binding transcription factor binding
Child terms with annotated genes: nuclear estrogen receptor binding (52); nuclear mineralocorticoid receptor binding (1); nuclear progesterone receptor binding (2); nuclear glucocorticoid receptor binding (20); nuclear vitamin D receptor binding (9); nuclear retinoic acid receptor binding (34); nuclear thyroid hormone receptor binding (29); nuclear androgen receptor binding (31)
